# protein localization to adherens junction

Organism: Danio rerio
Source: Gene Ontology annotations
Aspect: biological process
Evidence codes: IBA biological aspect of ancestor; IMP mutant phenotype

Any process in which a protein is transported to, and/or maintained at the adherens junction.

Genes annotated directly (2):
- arhgef7b (Rho guanine nucleotide exchange factor 7b): acts upstream of or within, IMP PMID:20405038
- mpp7a (MAGUK p55 scaffold protein 7a): involved in, IBA

Identifier: GO:0071896
Synonyms: protein localisation in adherens junction; protein localisation in cell-cell adherens junction; protein localisation to adherens junction; protein localisation to cell-cell adherens junction; protein localization in adherens junction; protein localization in cell-cell adherens junction
Parent terms: is a protein localization to cell-cell junction
